# BPNT1

Organism: Homo sapiens
Source: miEAA, miRTarBase mature

microRNAs (67):
- hsa-miR-940
- hsa-miR-5197-5p
- hsa-miR-6780a-5p
- hsa-miR-1273h-5p
- hsa-miR-4772-3p
- hsa-miR-4297
- hsa-miR-1271-3p
- hsa-miR-6808-5p
- hsa-miR-17-3p
- hsa-miR-455-3p
- hsa-miR-3689a-3p
- hsa-miR-4763-5p
- hsa-miR-3689b-3p
- hsa-miR-5588-3p
- hsa-miR-3913-5p
- hsa-miR-550a-3-5p
- hsa-miR-25-5p
- hsa-miR-6779-5p
- hsa-miR-6893-5p
- hsa-miR-3182
- hsa-miR-6884-5p
- hsa-miR-665
- hsa-miR-5001-3p
- hsa-miR-6499-3p
- hsa-miR-4327
- hsa-miR-383-3p
- hsa-miR-6771-5p
- hsa-miR-3689c
- hsa-miR-485-5p
- hsa-miR-6071
- hsa-miR-335-5p
- hsa-miR-450a-1-3p
- hsa-miR-3929
- hsa-miR-1910-3p
- hsa-miR-1304-3p
- hsa-miR-6788-5p
- hsa-miR-4746-3p
- hsa-miR-3622b-5p
- hsa-miR-7160-5p
- hsa-miR-6894-3p
- hsa-miR-4478
- hsa-miR-550a-5p
- hsa-miR-4649-3p
- hsa-miR-4722-5p
- hsa-miR-6828-3p
- hsa-miR-1289
- hsa-miR-6516-5p
- hsa-miR-4768-3p
- hsa-miR-4497
- hsa-miR-6513-5p
- hsa-miR-4659b-3p
- hsa-miR-4437
- hsa-miR-887-5p
- hsa-miR-5581-5p
- hsa-miR-4537
- hsa-miR-7977
- hsa-miR-6890-3p
- hsa-miR-4659a-3p
- hsa-miR-3122
- hsa-miR-30c-1-3p
- hsa-miR-30b-3p
- hsa-miR-1247-3p
- hsa-miR-6511a-5p
- hsa-miR-30c-2-3p
- hsa-miR-6746-5p
- hsa-miR-1827
- hsa-miR-5690
